GO term: trehalase activity
Species: Schizosaccharomyces pombe
Database: Gene Ontology annotations
Description: Catalysis of the hydrolysis of trehalose or a trehalose derivative.
Identifier: GO:0015927
Parent terms: is a hydrolase activity, hydrolyzing O-glycosyl compounds
Child terms with annotated genes: alpha,alpha-trehalase activity (1)
Aspect: molecular function
Evidence codes: IDA direct assay; IEA electronic annotation

Genes annotated directly (1):
- ntp1 (alpha,alpha-trehalase Ntp1): enables, IEA

Complexes and other annotated entities (1):
- Trehalose-6-phosphate synthase/phosphatase complex: enables, IDA PMID:12153582
